Organism: Homo sapiens
Source: Alliance of Genome Resources disease annotations
Evidence codes: IAGP association of genotype and phenotype; IEA electronic annotation

Associated genes (1):
- MSH6 (mutS homolog 6): implicated, IAGP | implicated via orthology, IEA based on Msh6 (Rno)

Disease: hereditary nonpolyposis colorectal cancer type 5
A Lynch syndrome that has material basis in heterozygous mutation in the MSH6 gene on chromosome 2p16.
Identifier: DOID:0070272
Synonyms: hereditary nonpolyposis colon cancer type 5; HNPCC5; Lynch syndrome 5
Parent terms: is a Lynch syndrome
